Organism: Mus musculus
Source: singleCellBase
Tissue: NA

Markers, PMID 31723262 (5):
Cck, Chga, Chgb, Cpe, Tph1

Markers, PMID 31723262 (5):
Cck, Chga, Chgb, Cpe, Tph1

Cell type: Enteroendocrine cells, NA
Papers: Activity of caspase-8 determines plasticity between cell death pathways
